Organism: Homo sapiens
Source: Probes & Drugs

Targets (5):
- PIK3CA (phosphatidylinositol-4,5-bisphosphate 3-kinase catalytic subunit alpha): biochemical pActivity 5.0
- PIK3CB (phosphatidylinositol-4,5-bisphosphate 3-kinase catalytic subunit beta): biochemical pActivity 5.55
- PIK3CD (phosphatidylinositol-4,5-bisphosphate 3-kinase catalytic subunit delta): biochemical pActivity 5.29
- PIK3CG (phosphatidylinositol-4,5-bisphosphate 3-kinase catalytic subunit gamma): biochemical pActivity 4.43
- PRKDC (protein kinase, DNA-activated, catalytic subunit): biochemical pActivity 6.4; cellular pActivity 6.4

Compound: IC-60211
